Mras
Mus musculus, miEAA, NPInter mature

microRNAs (9):
- mmu-miR-484
- mmu-miR-505-3p
- mmu-miR-200c-3p
- mmu-miR-429-3p
- mmu-miR-342-3p
- mmu-miR-26a-5p
- mmu-miR-1956
- mmu-miR-26b-3p
- mmu-miR-200b-3p
